T helper 1(Th1) cell, Pancreas, Pancreatic Ductal Adenocarcinoma
Homo sapiens, CellMarker 2.0

Cell Ontology: CL:0000545
Papers: Identification, Validation, and Utilization of Immune Cells in Pancreatic Ductal Adenocarcinoma Based on Marker Genes. Frontiers in immunology 2021 (PMID 33986743)
Tissue: Pancreas
Condition: Pancreatic Ductal Adenocarcinoma

Marker genes (1):
- TBX21 (T-box transcription factor 21): experiment (PMID 33986743)
